JUN (Homo sapiens): relations recorded in MSigDB transcription factor motif sets

JUN controls expression of ABCA2; ABCB6; ABCD1; ABCE1; ABCF3; ABHD16A; ABHD17B; ABHD2; ABHD4; ABI3; ABTB3; ACADVL; ACP3; ACSL3; ACSL4; ACTN4; ACTR1A; ADAM15; ADAMTS14; ADAMTSL1; ADAMTSL2; ADAP1; ADAP2; ADCY8; ADGRF2P.
JUN controls expression of ADGRG1; ADGRG4; ADGRL2; ADM; ADNP2; ADORA2A; ADRA1A; ADRA2C; AEBP1; AFF4; AGBL5; AGPAT1; AGPAT4; AGR2; AHI1; AIF1L; AIG1; AK5; AKAP1; AKIRIN1; AKIRIN2; AKR1B1; AKT1S1; AKT3; ALDOA.
JUN controls expression of ALOXE3; ALS2; ALS2CL; AMBN; AMDHD2; AMER2; AMY2B; ANAPC10; ANGPT1; ANGPTL4; ANK3; ANKRD22; ANKRD28; ANKRD40; ANXA7; AP2A2; AP2B1; AP2M1; AP4S1; APOBEC1; APOBR; APP; AQP5; ARAP2; AREG.
JUN controls expression of ARF1; ARHGAP32; ARHGAP8; ARHGEF2; ARID3B; ARIH1; ARL4D; ARPC5L; ARPP21; ARRDC4; ARX; ASB5; ASCL2; ASPH; ASS1; ASXL1; ATF4; ATG13; ATG5; ATL1; ATL2; ATOH8; ATP11C; ATP1B1; ATP2A2.
JUN controls expression of ATP5F1A; ATP6V0A1; ATP6V0C; ATP6V0D2; ATP6V1A; ATP6V1B2; ATP6V1C1; ATP6V1C2; ATP6V1H; ATXN1; ATXN7L1; ATXN7L2; AVP; AVPI1; AXIN2; AZIN1; B3GALT2; BABAM2; BACH1; BAG2; BAIAP2; BARHL2; BAZ2A; BBLN; BCAS3.
JUN controls expression of BCL2L10; BCL9L; BDKRB1; BDKRB2; BDNF; BEND6; BLMH; BLOC1S1; BLVRB; BMAL1; BMAL2; BMP2; BMP5; BNC2; BNIP3; BNIP3L; BRAF; BRD2; BRINP1; BTG3; BTK; BUB3; BUD31; C11orf87; C19orf33.
JUN controls expression of C1QTNF8; C1orf21; C1orf210; C1orf220; C1orf35; C1orf43; C22orf31; C2CD2L; C3AR1; C7orf33; C9orf85; CA7; CA9; CAB39; CACNA1A; CACNG2; CACUL1; CALB2; CALCOCO1; CALM3; CAMK2D; CAMK4; CAMKK1; CAPN12; CAPN6.
JUN controls expression of CAPNS1; CASK; CASKIN1; CAVIN1; CAVIN3; CBFA2T2; CBLIF; CBX8; CCAR2; CCDC120; CCDC14; CCDC141; CCDC50; CCDC65; CCL22; CCL27; CCN4; CCNA2 [PMID 12052899, 17347653]; CCR7; CCR9; CD151; CD244; CD2AP; CD68; CDC14A.
JUN controls expression of CDH23; CDH5; CDK14; CDKN1A [PMID 7664346, 8242752, 8343963, 8988173, 11231058, 12086670 and 18 more]; CDKN1B [PMID 19959471]; CDKN2C; CDS1; CDX4; CELA1; CENPE; CEP135; CEPT1; CHCHD4; CHGB; CHMP1B; CHMP4B; CHP1; CHPF; CHRM1; CHST1; CHST4; CHST9; CIDEC; CILK1; CIMAP2.
JUN controls expression of CIRBP; CIZ1; CKMT1A; CKMT1B; CLC; CLCN3; CLCN5; CLDN15; CLDN16; CLDN17; CLDN4; CLDN6; CLDN7; CLDN9; CLIC1; CLRN1; CLSTN3; CLUH; CLVS1; CMAS; CMSS1; CMTM2; CMTR1; CMYA5; CNGB1.
JUN controls expression of CNGB3; CNOT6L; CNTD1; CNTF; CNTNAP2; COA3; COBL; COL16A1; COL1A1; COL1A2 [PMID 19995753, 20837772]; COL27A1; COL5A2; COL5A3; COL7A1; COMMD10; COQ8B; CORO1C; CPA4; CPA6; CPNE1; CPNE8; CPSF7; CRACDL; CRB3; CREB5.
JUN controls expression of CREM; CRH; CRISP1; CRK; CRNN; CRYBA2; CRYGS; CSF1R; CSF3; CSMD3; CSN1S1; CSNK1A1; CSPG4; CSRNP1; CST6; CST7; CSTF3; CSTPP1; CTC1; CTHRC1; CTNNAL1; CTTNBP2NL; CXCL14; CXCL16; CXCL5.
JUN controls expression of CXCR5; CYFIP1; CYLD; CYP11A1; CYP24A1; CYSTM1; CYTOR; DAAM2; DCAKD; DCDC1; DCHS1; DCLK1; DCN [PMID 8798756]; DCSTAMP; DCT; DCTN1; DCTN2; DCX; DDIT3; DDR1; DDR2; DDX17; DDX19A; DDX28; DDX51.
JUN controls expression of DENND1B; DENND5A; DEPDC4; DES; DGKA; DGKB; DHRS3; DHX36; DHX40; DIAPH1; DIDO1; DIO2; DIRAS1; DKK2; DLG4; DLL1; DLX1; DMD; DMKN; DMPK; DNAH5; DNAI3; DNAJA4; DNAJB5; DNAJC27.
JUN controls expression of DNAJC5B; DNM1; DNTTIP1; DOCK4; DOK1; DPH1; DPYD; DRP2; DSC2; DSC3; DSG1; DSTN; DTL; DTNA; DTNB; DTX2; DUS2; DUSP1 [PMID 17699753, 19585511, 20702711]; DUSP13B; DUSP14; DUSP22; DUSP9; DYNC1H1; DYNC1LI1; DYRK1A.
JUN controls expression of DYSF; EAF1; EBF1; EBF2; ECM1; EDN1 [PMID 1918021, 7623817, 11278891]; EDN3; EEF1A1; EEF1A2; EEF2; EFNA1; EGR1 [PMID 18281687]; EHF; EIF3J; EIF4E; EIF4G1; ELAVL1; ELAVL2; ELAVL4; ELK3; ELL; ELL2; ELOVL1; ELOVL4; ELOVL5.
JUN controls expression of EML3; EMP1; EMP3; EN1; ENDOU; ENO1; ENO2; ENO3; EPB41; EPB41L1; EPHA1; EPHA2; EPHB2; EPHX4; EPN3; EPS8L3; ESR1 [PMID 18247370]; ESRRB; ESRRG; ETFB; ETV4; ETV5; ETV6; EVI2B; EWSR1.
JUN controls expression of EXD1; EYA1; F2RL2; F3; FABP4 [PMID 20145251]; FADS3; FAM120C; FAM131A; FAM174A; FAM178B; FAM180A; FAM184A; FAM20A; FAM53B; FAM81A; FAM91A1; FAP; FARP1; FBP2; FBRS; FBXO2; FBXO24; FBXO30; FBXO44; FBXW11.
JUN controls expression of FCHSD1; FERMT3; FEZF2; FGF1; FGF10; FGF11; FGF12; FGF13; FGF6; FGF9; FHL3; FHOD1; FKBP5; FKBP8; FLI1; FLNC; FLRT1; FLT1; FN1; FOS [PMID 2115122, 2122257, 2498806, 2839774]; FOSL1 [PMID 9155033, 12773579, 17082637, 18435914]; FOXA1; FOXD3; FOXL2; FOXN1.
JUN controls expression of FRMD5; FST; FSTL1; FURIN; G0S2; G3BP1; G3BP2; GAB2; GABARAPL1; GABBR1; GABRA1; GADD45A [PMID 25469469]; GADD45B; GADD45G; GALNS; GALNT13; GAPDH; GAPDHS; GASK1B; GAST; GDNF; GEM; GEN1; GFAP; GFI1.
JUN controls expression of GFRA1; GGN; GIGYF2; GIPC1; GIT1; GIT2; GJA1 [PMID 10421804, 12064606, 15618352]; GJA5; GJB3; GJB5; GKN1; GLI1; GLI2; GLOD4; GNAI1; GNB4; GNGT2; GNL1; GOLGA4; GPAT3; GPBP1; GPC3; GPM6A; GPM6B; GPNMB.
JUN controls expression of GPR141; GPR150; GPR158; GPR162; GPR174; GPR183; GPR3; GPR55; GPR87; GPSM3; GPX1; GRIA1; GRIN2D; GSDME; GSE1; GSN; GSTP1; GTF2B; GTF2F2; GTF3C1; GTPBP2; GZMB; H3-3B; H4C5; HARBI1.
JUN controls expression of HAS1; HAUS1; HBEGF; HCFC1; HCFC1R1; HCLS1; HCN3; HCRTR2; HDAC3; HDAC9; HDX; HEPH; HEXIM1; HHATL; HHIP; HID1; HILPDA; HK3; HMCN1; HMGA1; HNF1A; HNRNPD; HOMER2; HOXA11; HOXA13.
JUN controls expression of HOXA3; HOXB4; HOXB9; HOXC10; HOXD3; HOXD9; HPCAL4; HPSE2; HS3ST2; HS3ST3A1; HS3ST3B1; HS6ST2; HSD3B7; HSP90AB1; HSPA9; HSPB3; HSPB6; HSPB7; HSPB8; HSPG2; HTR1D; ID1; IDS; IGFBP6; IGSF21.
JUN controls expression of IGSF22; IGSF3; IGSF8; IGSF9; IKBKB; IL10 [PMID 15699140]; IL11; IL16; IL1R1; IL1RN; IL21; IL22RA1; IL23A [PMID 18802055, 19592489]; IL24; IL27; IL6 [PMID 19687301, 19966854, 20386569]; IL7R; IL9; ILDR2; IMPDH1; ING4; INO80; IPO11; IQCF1; IQSEC1.
JUN controls expression of IRAK1; IRF2BPL; IRX4; IRX6; ISG20; ITGA2; ITGAX; ITGB4; ITGB8; ITM2B; ITPKC; IVL; JAK2; JAZF1; JMJD1C; JUND; KAZN; KBTBD8; KCNA2; KCNA5; KCND1; KCNF1; KCNH2; KCNH3; KCNH6.
JUN controls expression of KCNK1; KCNK10; KCNN4; KCNQ1DN; KCTD8; KDM3A; KDM5C; KICS2; KIRREL3; KLF12; KLF15; KLF5; KLF9; KLHL1; KLHL13; KLHL40; KLHL41; KLHL7; KLK12; KMT2C; KPNA4; KRT10-AS1; KRT13; KRT14; KRT15.
JUN controls expression of KRT16; KRT17 [PMID 10825196]; KRT19; KRT25; KRT78; KRT8; KRT86; KRTAP13-2; KRTCAP2; KTN1; KY; KYAT1; LAMA3; LAMB3; LAMC1; LAMC2; LAPTM5; LCTL; LDB3; LDHA; LENEP; LENG9; LGALS1; LGALS3; LGALS7.
JUN controls expression of LGALSL; LGI3; LGR5; LIFR; LIMK1; LIMK2; LINC02694; LINC02908; LINC03042; LMBRD1; LMCD1; LMNA; LMO4; LMOD3; LMTK2; LNPEP; LNX1; LONRF3; LORICRIN; LOXL4; LPAR4; LPP; LRCH4; LRP1; LRP1B.
JUN controls expression of LRRC15; LRRC2; LRRC32; LRRC3B; LRRC8E; LRRFIP2; LRRN3; LRRTM3; LRSAM1; LTB4R2; LTBP1; LTBP3; LUC7L; LY6D; LY6G6C; LY6G6D; LYNX1; LYSMD2; LYVE1; MACF1; MADD; MAF; MAFF; MAGED1; MAMDC2.
JUN controls expression of MAOA; MAP1A; MAP1LC3A; MAP2; MAP2K1; MAP3K13; MAP3K6; MAP4; MAP4K5; MAP7D1; MAPK10; MAPK12; MAPK3; MAPRE3; MARCHF1; MARCHF6; MARK1; MARK2; MARK4; MASP1; MAST2; MBNL2; MCAM; MCF2; MCF2L.
JUN controls expression of MCTP1; MDFI; MDM2; MECOM; MECP2; MED15; MED25; MEF2C; MEIS2; METAP1; METTL6; MFGE8; MGST3; MICALL1; MIDEAS; MIER1; MINK1; MIR17HG; MIR22HG; MITF; MLEC; MLF2; MME; MMP1 [PMID 2169351, 2169352, 2169353, 8366145, 8754832, 8837781 and 6 more]; MMP12.
JUN controls expression of MMP13; MMP19; MMP20; MMP3; MMP7; MMP9 [PMID 16554298, 19371443, 20392257, 27829220]; MMRN2; MNT; MORF4L2; MPP3; MPRIP; MPV17; MPZL2; MRGPRF; MRM3; MRPS23; MRRF; MSI1; MSTN; MT3; MUCL3; MYB [PMID 1527086]; MYBPH; MYH14; MYL6.
JUN controls expression of MYL6B; MYLK; MYOZ2; MYRF; N4BP1; NAA30; NAA50; NAPB; NASP; NCALD; NCAM1; NCAN; NCDN; NCOA4; NCOA6; NCS1; NDEL1; NDP; NDRG2; NDST4; NDUFA10; NDUFA13; NDUFB2; NEBL; NECAB3.
JUN controls expression of NEDD4L; NEFH; NEFM; NEK6; NEK8; NEUROD6; NF1; NFATC4; NFE2L3; NFRKB; NHS; NKAPD1; NLGN3; NLK; NLN; NLRC4; NME1; NMT1; NOC4L; NOL4; NOL4L; NOTCH4; NPEPPS; NPFFR1; NPHP4.
JUN controls expression of NPPB; NPTN; NPY; NR0B2; NR1D1; NR2E1; NRAS; NRDC; NRG1; NRIP3; NRN1L; NRP2; NRXN1; NRXN2; NRXN3; NSD1; NT5C1B; NTN4; NTRK2; NUAK1; NUBPL; NUDT10; NUDT11; NUP214; NUP42.
JUN controls expression of NUP98; ODAPH; ODF1; OGDH; OLR1; OMD; OMG; ONECUT2; OR2F1; ORAI1; OSBP; OSBPL9; OSMR; OSR1; OTP; OTUB2; P2RX6; PA2G4; PACRGL; PACSIN3; PADI3; PADI4; PAF1; PAFAH1B1; PAGR1.
JUN controls expression of PAK5; PAK6; PALS1; PAMR1; PAPPA; PARD6A; PAWR; PAX9; PCDH17; PCDH9; PCSK1; PCSK1N; PCSK6; PCYT2; PDAP1; PDE1B; PDE4D; PDE6H; PDGFRA; PDGFRB; PDLIM2; PDLIM3; PDP1; PDZD9; PDZRN4.
JUN controls expression of PEA15; PEG3; PER1; PERP; PEX5; PFAS; PFKFB2; PFKFB3; PFN1; PHACTR3; PHC1; PHF23; PHF3; PHLDA2; PI15; PIANP; PIK3C2G; PIM1; PIM2; PIP4K2C; PIP5K1A; PITPNC1; PITX2; PKM; PKN1.
JUN controls expression of PKN3; PKNOX2; PKP3; PKP4; PLA2G2E; PLAC1; PLAU [PMID 1923525, 7624151, 9409785, 9671463, 10454570, 15558021 and 4 more]; PLCD1; PLCD3; PLCD4; PLEC; PLEKHA5; PLEKHH3; PLP2; PLPBP; PMCH; PMP22; PNMA3; PNMA6A; PNRC1; PODN; POLD4; POLR1G; POLR3E; POPDC3.
JUN controls expression of PORCN; POU2AF1; PPARGC1A; PPM1A; PPP1R15A; PPP1R3C; PPP1R8; PPP1R9B; PPP2CA [PMID 23288922]; PPP2CB; PPP2R2A; PPP2R2B; PPP2R2C; PPP2R5B; PRDM1; PRDM12; PRDM13; PRELID3B; PRF1; PRG4; PRKACA; PRKAG3; PRKCG; PRLHR; PROCR.
JUN controls expression of PROK2; PROM2; PRPF38B; PRR3; PRR7; PRRG4; PRSS22; PRSS36; PRX; PSMA1; PSMA3; PSMA5; PSMD1; PSMD11; PSMD12; PSMD2; PSMD4; PSMD7; PSME4; PSTPIP1; PTGES3; PTH1R; PTMS; PTP4A1; PTPRH.
JUN controls expression of PTPRN; PTPRR; PTPRU; PVALB; RAB22A; RAB25; RAB27B; RAB30; RAB34; RAB37; RAB3D; RAB5A; RABEP1; RABGAP1L; RAD23B; RAD51C; RAI1; RALGAPA1P1; RAP1GAP2; RAP2C; RAPGEF6; RASEF; RASL11B; RASSF8; RB1CC1.
JUN controls expression of RBBP7; RBKS; RBM18; RBM39; RBP4; RBP5; RBPJ; RBPMS; RCAN1; RCAN2; RCE1; REEP4; RELA; RELB; RELCH; RELL2; RELT; REPS1; RERE; RGS2; RGS3; RGS6; RGS8; RHBDD3; RHBDF1.
JUN controls expression of RHO; RHOC; RHOG; RHOQ; RHOXF2; RIMS1; RIN1; RIN2; RIPK4; RIPOR1; RIT1; RMDN2; RNF128; RNF144B; RNF145; RNF149; RNF182; RNF186; RNF34; RNF44; RNF5; RNF7; ROCK2; ROM1; RP1L1.
JUN controls expression of RPA3; RPL23; RPL23A; RPL27A; RPL39; RPL41; RPRD1A; RPS20; RPS29; RPS6KA3; RPS6KA4; RTL9; RTN1; RTN3; RTN4; RUNDC3A; RUNX1; RUNX1T1; RUSC1; RUSC1-AS1; RXFP2; RYBP; S100A10; S100A2; S100A5.
JUN controls expression of S1PR1; S1PR2; SARNP; SAT1; SBSN; SCAMP1; SCAMP5; SCEL; SCG2; SCN5A; SCOC; SCRN1; SCUBE3; SDCBP; SDHAF2; SDHB; SEC16B; SEC24C; SEC24D; SEL1L3; SEMA3B; SEMA4C; SEMA6B; SENP2; SEPTIN4.
JUN controls expression of SEPTIN9; SERINC2; SERPINB2; SERPINB5; SERPINB7; SERTAD1; SEZ6L2; SFN; SFR1; SFTPC; SFTPD; SFXN5; SGCZ; SGIP1; SGK1; SGK3; SGMS1; SGTB; SH2D1B; SH2D3A; SH3D21; SH3RF1; SH3RF2; SHANK2; SHC3.
JUN controls expression of SHISA5; SHOX2; SHROOM1; SIK1; SIPA1L1; SIX4; SKIDA1; SLC10A2; SLC11A1; SLC16A6; SLC18A2; SLC1A5; SLC20A1; SLC22A18; SLC22A18AS; SLC22A2; SLC24A4; SLC25A23; SLC25A24; SLC25A25; SLC25A51; SLC26A1; SLC26A9; SLC30A3; SLC31A1.
JUN controls expression of SLC35B1; SLC35E4; SLC35F6; SLC38A1; SLC38A2; SLC38A3; SLC38A6; SLC39A13; SLC41A1; SLC4A11; SLC5A2; SLC6A12; SLC6A14; SLC6A5; SLC6A9; SLC7A3; SLC7A8; SLC9A1; SLC9A5; SLC9A7; SLC9A8; SLC9A9; SLCO5A1; SLITRK6; SLURP1.
JUN controls expression of SMARCA2; SMC6; SMPX; SMTN; SNAP25; SNCB; SNCG; SNPH; SNX10; SORT1; SOST; SP1; SPAG9; SPARC; SPATA16; SPATA7; SPATS2; SPINK6; SPR; SPRED1; SPRR1A; SPRR1B; SPTA1; SPTBN2; SPTBN4.
JUN controls expression of SPTLC2; SQSTM1; SRC; SRGAP2; SRPK2; SRPX2; SRSF2; SSBP3; SSH2; SST; SSTR2; ST13; ST18; ST6GALNAC5; ST8SIA5; STAG1; STARD13; STARD8; STAT1; STAT3; STAT5B; STAT6; STC1; STC2; STK10.
JUN controls expression of STK40; STMN2; STN1; STOML2; STRADB; STRN3; STX11; STX17; STX1A; SUFU; SULT4A1; SUOX; SUPT4H1; SUV39H2; SV2B; SVIL; SYN1; SYNCRIP; SYNGR1; SYNGR3; SYNPO; SYP; SYT10; SYT11; SYT2.
JUN controls expression of SYT8; SYTL1; TAB2; TAC1; TAF15; TAGLN2; TBC1D17; TBC1D32; TBL1X; TBL1Y; TBXAS1; TCEAL9; TCF12; TCF4; TCF7; TENT5A; TENT5B; TEX14; TEX19; TFB1M; TFE3; TFEB; TFF1; TFPI2; TGFBR2.
JUN controls expression of TGIF1; TGIF2; TGM1; TGM3; TGM7; TH [PMID 7909583, 9038229]; THADA; THBS1; THOC1; THOC6; THPO; THRB; TIAL1; TINAG; TINAGL1; TIPRL; TLE4; TLK2; TLL1; TLN2; TLX2; TMCC1; TMEM104; TMEM134; TMEM147.
JUN controls expression of TMEM14B; TMEM151A; TMEM156; TMEM39A; TMEM40; TMEM43; TMEM50B; TMEM59L; TMPRSS11F; TNFAIP1; TNFRSF9; TNIP3; TNKS2; TNRC6A; TNXB; TOB1; TOR1AIP1; TOR4A; TP53INP2; TP63; TPBG; TPM2; TPP1; TRAF3; TRAF3IP2.
JUN controls expression of TRAF4; TRAK2; TRAP1; TRAPPC3; TREX1 [PMID 23578789]; TRIB1; TRIM25; TRIM29; TRIM46; TRIM47; TRIM54; TRIM8; TRIM9; TRIML1; TRIP10; TRPC1; TRPV3; TSC22D2; TSKU; TSNAXIP1; TSPAN7; TSPEAR; TSR1; TSSK6; TTC1.
JUN controls expression of TTLL6; TTLL7; TUBA1C; TUBA4A; TUBA4B; TUBB4A; TXLNG; TXN; TYSND1; UBA1; UBALD2; UBE2C; UBE2D1; UBE2E3; UBE2H; UBE2R2; UBE3A; UBQLN1; UBQLNL; UBXN10; UCHL3; UCN; UCN2; ULK1; UMPS.
JUN controls expression of UNC50; USP12; USP13; USP2; USP3; USP48; UTS2B; UVRAG; VAMP2; VAMP5; VAPA; VASP; VAT1; VAX1; VCL; VDR; VEGFA; VEGFD; VEZF1; VGF; VIL1; VIM; VIT; VPS25; VPS37B.
JUN controls expression of VTCN1; VWA7; WASF2; WDFY3; WDFY3-AS2; WDFY4; WDR81; WFDC3; WNT10A; WNT3; WNT6; WNT7B; WNT8B; XDH; XIRP1; XPO6; XPOT; XYLT1; YAE1; YIF1A; YME1L1; YPEL5; YTHDC2; YWHAB; YWHAG.
JUN controls expression of YWHAZ; ZBTB11; ZBTB12; ZBTB2; ZBTB32; ZBTB37; ZBTB41; ZBTB43; ZC2HC1C; ZC3H10; ZFAND5; ZFP28; ZFP36L1; ZFR; ZFYVE26; ZFYVE27; ZFYVE9; ZHX2; ZHX3; ZIC1; ZIC4; ZIM2; ZMYM2; ZMYND15; ZNF184.
JUN controls expression of ZNF207; ZNF23; ZNF277; ZNF335; ZNF362; ZNF367; ZNF385B; ZNF436; ZNF503; ZNF576; ZNF593; ZNF654; ZNFX1; ZPBP2; ZRSR2.
JUN has its expression controlled by ALX4; ATF3; CEBPA; CEBPD; CREB1; FOXN1; GATA1; HSF1; HSF2; MAZ; MEF2A; MTF1; PAX4; SP1.